Organism: Homo sapiens
Source: miEAA, GO Annotations indirect mature

microRNAs (1024):
hsa-let-7a-2-3p, hsa-let-7a-3p, hsa-let-7a-5p, hsa-let-7b-3p, hsa-let-7b-5p, hsa-let-7c-3p, hsa-let-7c-5p, hsa-let-7d-5p, hsa-let-7e-5p, hsa-let-7f-1-3p, hsa-let-7f-2-3p, hsa-let-7f-5p, hsa-let-7g-3p, hsa-let-7g-5p, hsa-let-7i-5p, hsa-miR-1-3p, hsa-miR-100-3p, hsa-miR-100-5p, hsa-miR-101-3p, hsa-miR-103a-3p, hsa-miR-106a-3p, hsa-miR-106a-5p, hsa-miR-106b-5p, hsa-miR-107, hsa-miR-10a-3p,
hsa-miR-10a-5p, hsa-miR-10b-5p, hsa-miR-1178-3p, hsa-miR-1178-5p, hsa-miR-1180-5p, hsa-miR-1184, hsa-miR-1185-1-3p, hsa-miR-1185-2-3p, hsa-miR-1193, hsa-miR-1200, hsa-miR-1202, hsa-miR-1207-5p, hsa-miR-122-3p, hsa-miR-122-5p, hsa-miR-1224-3p, hsa-miR-1225-3p, hsa-miR-1225-5p, hsa-miR-1226-3p, hsa-miR-1227-3p, hsa-miR-1228-3p, hsa-miR-1229-3p, hsa-miR-1233-3p, hsa-miR-1233-5p, hsa-miR-1234-3p, hsa-miR-1236-3p,
hsa-miR-1237-3p, hsa-miR-1237-5p, hsa-miR-1238-5p, hsa-miR-124-3p, hsa-miR-124-5p, hsa-miR-1243, hsa-miR-1245b-5p, hsa-miR-1247-3p, hsa-miR-1248, hsa-miR-1251-3p, hsa-miR-1252-3p, hsa-miR-1255a, hsa-miR-1255b-5p, hsa-miR-1257, hsa-miR-125a-3p, hsa-miR-125a-5p, hsa-miR-125b-2-3p, hsa-miR-126-5p, hsa-miR-1260a, hsa-miR-1260b, hsa-miR-1262, hsa-miR-1265, hsa-miR-1267, hsa-miR-1270, hsa-miR-1272,
hsa-miR-1273h-3p, hsa-miR-1273h-5p, hsa-miR-1276, hsa-miR-1277-5p, hsa-miR-1278, hsa-miR-128-3p, hsa-miR-1285-3p, hsa-miR-1286, hsa-miR-129-5p, hsa-miR-1292-3p, hsa-miR-1294, hsa-miR-1295a, hsa-miR-1296-5p, hsa-miR-1301-3p, hsa-miR-1304-3p, hsa-miR-1304-5p, hsa-miR-1305, hsa-miR-1306-5p, hsa-miR-1307-3p, hsa-miR-130a-3p, hsa-miR-130b-3p, hsa-miR-130b-5p, hsa-miR-1323, hsa-miR-1343-3p, hsa-miR-135b-3p,
hsa-miR-137-3p, hsa-miR-139-3p, hsa-miR-140-5p, hsa-miR-142-5p, hsa-miR-143-5p, hsa-miR-146a-5p, hsa-miR-146b-3p, hsa-miR-146b-5p, hsa-miR-1470, hsa-miR-147a, hsa-miR-148a-3p, hsa-miR-148b-3p, hsa-miR-149-3p, hsa-miR-149-5p, hsa-miR-150-3p, hsa-miR-150-5p, hsa-miR-151a-3p, hsa-miR-152-3p, hsa-miR-155-5p, hsa-miR-15a-3p, hsa-miR-15a-5p, hsa-miR-15b-3p, hsa-miR-15b-5p, hsa-miR-16-2-3p, hsa-miR-16-5p,
hsa-miR-17-3p, hsa-miR-17-5p, hsa-miR-181a-5p, hsa-miR-181b-2-3p, hsa-miR-181b-3p, hsa-miR-181b-5p, hsa-miR-181c-5p, hsa-miR-181d-5p, hsa-miR-1825, hsa-miR-1827, hsa-miR-183-5p, hsa-miR-185-5p, hsa-miR-186-3p, hsa-miR-186-5p, hsa-miR-188-3p, hsa-miR-188-5p, hsa-miR-18a-3p, hsa-miR-18a-5p, hsa-miR-18b-5p, hsa-miR-1908-5p, hsa-miR-190a-3p, hsa-miR-1910-3p, hsa-miR-1910-5p, hsa-miR-1913, hsa-miR-1915-3p,
hsa-miR-192-5p, hsa-miR-193a-5p, hsa-miR-193b-3p, hsa-miR-193b-5p, hsa-miR-194-3p, hsa-miR-195-3p, hsa-miR-195-5p, hsa-miR-196a-3p, hsa-miR-196a-5p, hsa-miR-196b-5p, hsa-miR-197-3p, hsa-miR-1972, hsa-miR-1976, hsa-miR-198, hsa-miR-19a-3p, hsa-miR-19b-3p, hsa-miR-200b-3p, hsa-miR-202-3p, hsa-miR-203b-3p, hsa-miR-204-5p, hsa-miR-205-5p, hsa-miR-206, hsa-miR-20a-5p, hsa-miR-20b-3p, hsa-miR-20b-5p,
hsa-miR-21-5p, hsa-miR-211-3p, hsa-miR-211-5p, hsa-miR-2110, hsa-miR-2113, hsa-miR-2114-3p, hsa-miR-2114-5p, hsa-miR-2115-5p, hsa-miR-2116-3p, hsa-miR-212-5p, hsa-miR-214-5p, hsa-miR-215-5p, hsa-miR-216a-3p, hsa-miR-216a-5p, hsa-miR-218-5p, hsa-miR-219a-1-3p, hsa-miR-219b-3p, hsa-miR-221-5p, hsa-miR-223-5p, hsa-miR-2276-3p, hsa-miR-2276-5p, hsa-miR-2278, hsa-miR-2355-5p, hsa-miR-2392, hsa-miR-23a-3p,
hsa-miR-24-3p, hsa-miR-2467-3p, hsa-miR-25-3p, hsa-miR-25-5p, hsa-miR-2681-3p, hsa-miR-2682-5p, hsa-miR-26a-5p, hsa-miR-26b-5p, hsa-miR-27a-3p, hsa-miR-27b-3p, hsa-miR-2861, hsa-miR-299-3p, hsa-miR-29b-1-5p, hsa-miR-29b-3p, hsa-miR-301a-3p, hsa-miR-301b-3p, hsa-miR-302a-3p, hsa-miR-302b-3p, hsa-miR-302c-3p, hsa-miR-302c-5p, hsa-miR-302d-3p, hsa-miR-302e, hsa-miR-302f, hsa-miR-3064-5p, hsa-miR-3065-3p,
hsa-miR-3074-5p, hsa-miR-30a-5p, hsa-miR-30b-3p, hsa-miR-30c-1-3p, hsa-miR-30c-2-3p, hsa-miR-30c-5p, hsa-miR-3120-5p, hsa-miR-3122, hsa-miR-3123, hsa-miR-3125, hsa-miR-3126-3p, hsa-miR-3127-5p, hsa-miR-3128, hsa-miR-3135b, hsa-miR-3136-3p, hsa-miR-3140-5p, hsa-miR-3141, hsa-miR-3142, hsa-miR-3143, hsa-miR-3144-3p, hsa-miR-3145-5p, hsa-miR-3146, hsa-miR-3151-3p, hsa-miR-3154, hsa-miR-3155a,
hsa-miR-3155b, hsa-miR-3156-3p, hsa-miR-3157-3p, hsa-miR-3157-5p, hsa-miR-3158-3p, hsa-miR-3160-3p, hsa-miR-3162-3p, hsa-miR-3165, hsa-miR-3166, hsa-miR-3168, hsa-miR-3170, hsa-miR-3174, hsa-miR-3180, hsa-miR-3180-3p, hsa-miR-3187-5p, hsa-miR-3190-5p, hsa-miR-3192-5p, hsa-miR-3194-3p, hsa-miR-3194-5p, hsa-miR-3196, hsa-miR-3198, hsa-miR-3199, hsa-miR-32-3p, hsa-miR-32-5p, hsa-miR-3202,
hsa-miR-320a-3p, hsa-miR-320b, hsa-miR-320c, hsa-miR-320d, hsa-miR-320e, hsa-miR-324-3p, hsa-miR-324-5p, hsa-miR-328-5p, hsa-miR-331-3p, hsa-miR-335-3p, hsa-miR-335-5p, hsa-miR-338-3p, hsa-miR-339-5p, hsa-miR-33a-5p, hsa-miR-340-3p, hsa-miR-340-5p, hsa-miR-342-3p, hsa-miR-34a-3p, hsa-miR-34a-5p, hsa-miR-34b-3p, hsa-miR-34b-5p, hsa-miR-3529-5p, hsa-miR-3605-5p, hsa-miR-361-3p, hsa-miR-361-5p,
hsa-miR-3612, hsa-miR-3614-5p, hsa-miR-3617-3p, hsa-miR-3618, hsa-miR-3622a-3p, hsa-miR-3622b-3p, hsa-miR-3622b-5p, hsa-miR-363-3p, hsa-miR-363-5p, hsa-miR-3649, hsa-miR-3650, hsa-miR-3652, hsa-miR-3654, hsa-miR-365a-5p, hsa-miR-365b-5p, hsa-miR-3662, hsa-miR-3663-5p, hsa-miR-3664-3p, hsa-miR-3664-5p, hsa-miR-3665, hsa-miR-3666, hsa-miR-3667-3p, hsa-miR-367-3p, hsa-miR-367-5p, hsa-miR-3672,
hsa-miR-3675-3p, hsa-miR-3675-5p, hsa-miR-3678-3p, hsa-miR-3679-3p, hsa-miR-3680-3p, hsa-miR-3681-3p, hsa-miR-3688-5p, hsa-miR-3689a-3p, hsa-miR-3689b-3p, hsa-miR-3689c, hsa-miR-3689d, hsa-miR-3691-3p, hsa-miR-3691-5p, hsa-miR-3714, hsa-miR-372-3p, hsa-miR-373-3p, hsa-miR-374a-5p, hsa-miR-374b-5p, hsa-miR-374c-3p, hsa-miR-374c-5p, hsa-miR-375-3p, hsa-miR-376a-3p, hsa-miR-376b-3p, hsa-miR-377-5p, hsa-miR-378a-3p,
hsa-miR-378a-5p, hsa-miR-379-5p, hsa-miR-380-3p, hsa-miR-382-5p, hsa-miR-383-3p, hsa-miR-3907, hsa-miR-3910, hsa-miR-3911, hsa-miR-3913-5p, hsa-miR-3916, hsa-miR-3919, hsa-miR-3920, hsa-miR-3921, hsa-miR-3922-5p, hsa-miR-3926, hsa-miR-3927-3p, hsa-miR-3929, hsa-miR-3934-3p, hsa-miR-3934-5p, hsa-miR-3937, hsa-miR-3944-5p, hsa-miR-3972, hsa-miR-3973, hsa-miR-3976, hsa-miR-411-5p,
hsa-miR-412-3p, hsa-miR-421, hsa-miR-423-3p, hsa-miR-423-5p, hsa-miR-424-5p, hsa-miR-425-3p, hsa-miR-4251, hsa-miR-4252, hsa-miR-4257, hsa-miR-4262, hsa-miR-4263, hsa-miR-4266, hsa-miR-4267, hsa-miR-4270, hsa-miR-4271, hsa-miR-4274, hsa-miR-4275, hsa-miR-4279, hsa-miR-4282, hsa-miR-4284, hsa-miR-4286, hsa-miR-4287, hsa-miR-4289, hsa-miR-4290, hsa-miR-4295,
hsa-miR-4297, hsa-miR-4301, hsa-miR-4306, hsa-miR-4309, hsa-miR-431-5p, hsa-miR-4311, hsa-miR-4312, hsa-miR-4316, hsa-miR-432-3p, hsa-miR-432-5p, hsa-miR-4321, hsa-miR-4323, hsa-miR-4324, hsa-miR-4328, hsa-miR-4329, hsa-miR-433-3p, hsa-miR-4418, hsa-miR-4420, hsa-miR-4421, hsa-miR-4423-5p, hsa-miR-4426, hsa-miR-4427, hsa-miR-4428, hsa-miR-4429, hsa-miR-4430,
hsa-miR-4432, hsa-miR-4433a-3p, hsa-miR-4436b-5p, hsa-miR-4438, hsa-miR-4441, hsa-miR-4445-3p, hsa-miR-4446-3p, hsa-miR-4451, hsa-miR-4456, hsa-miR-4458, hsa-miR-4463, hsa-miR-4464, hsa-miR-4469, hsa-miR-4470, hsa-miR-4474-3p, hsa-miR-4477a, hsa-miR-4478, hsa-miR-4481, hsa-miR-4485-5p, hsa-miR-4486, hsa-miR-4487, hsa-miR-4488, hsa-miR-4493, hsa-miR-4496, hsa-miR-4499,
hsa-miR-449c-5p, hsa-miR-4500, hsa-miR-450a-1-3p, hsa-miR-450b-5p, hsa-miR-4511, hsa-miR-4519, hsa-miR-452-3p, hsa-miR-452-5p, hsa-miR-4522, hsa-miR-4524a-3p, hsa-miR-4530, hsa-miR-4531, hsa-miR-4533, hsa-miR-4534, hsa-miR-4536-5p, hsa-miR-4537, hsa-miR-454-3p, hsa-miR-455-3p, hsa-miR-4635, hsa-miR-4638-5p, hsa-miR-4640-5p, hsa-miR-4644, hsa-miR-4645-5p, hsa-miR-4646-3p, hsa-miR-4647,
hsa-miR-4648, hsa-miR-4649-3p, hsa-miR-4649-5p, hsa-miR-4650-3p, hsa-miR-4650-5p, hsa-miR-4652-3p, hsa-miR-4653-5p, hsa-miR-4654, hsa-miR-4662b, hsa-miR-4666a-5p, hsa-miR-4667-3p, hsa-miR-4673, hsa-miR-4676-3p, hsa-miR-4676-5p, hsa-miR-4677-3p, hsa-miR-4679, hsa-miR-4680-5p, hsa-miR-4682, hsa-miR-4683, hsa-miR-4684-3p, hsa-miR-4684-5p, hsa-miR-4685-3p, hsa-miR-4685-5p, hsa-miR-4691-3p, hsa-miR-4691-5p,
hsa-miR-4693-5p, hsa-miR-4695-5p, hsa-miR-4697-5p, hsa-miR-4698, hsa-miR-4699-3p, hsa-miR-4701-3p, hsa-miR-4705, hsa-miR-4706, hsa-miR-4707-3p, hsa-miR-4708-5p, hsa-miR-4713-5p, hsa-miR-4714-5p, hsa-miR-4716-3p, hsa-miR-4717-5p, hsa-miR-4722-3p, hsa-miR-4722-5p, hsa-miR-4724-5p, hsa-miR-4725-3p, hsa-miR-4725-5p, hsa-miR-4726-3p, hsa-miR-4726-5p, hsa-miR-4728-5p, hsa-miR-4729, hsa-miR-4731-3p, hsa-miR-4731-5p,
hsa-miR-4733-5p, hsa-miR-4735-3p, hsa-miR-4735-5p, hsa-miR-4736, hsa-miR-4738-3p, hsa-miR-4740-3p, hsa-miR-4742-5p, hsa-miR-4743-3p, hsa-miR-4745-5p, hsa-miR-4748, hsa-miR-4749-5p, hsa-miR-4751, hsa-miR-4753-3p, hsa-miR-4755-3p, hsa-miR-4755-5p, hsa-miR-4757-5p, hsa-miR-4758-3p, hsa-miR-4758-5p, hsa-miR-4760-5p, hsa-miR-4763-3p, hsa-miR-4764-3p, hsa-miR-4766-5p, hsa-miR-4768-3p, hsa-miR-4769-3p, hsa-miR-4769-5p,
hsa-miR-4771, hsa-miR-4772-3p, hsa-miR-4775, hsa-miR-4779, hsa-miR-4780, hsa-miR-4781-5p, hsa-miR-4784, hsa-miR-4786-5p, hsa-miR-4789-5p, hsa-miR-4790-3p, hsa-miR-4794, hsa-miR-4795-3p, hsa-miR-4797-5p, hsa-miR-4799-5p, hsa-miR-4801, hsa-miR-4803, hsa-miR-483-3p, hsa-miR-484, hsa-miR-485-5p, hsa-miR-486-3p, hsa-miR-488-3p, hsa-miR-490-3p, hsa-miR-491-5p, hsa-miR-493-5p, hsa-miR-495-3p,
hsa-miR-495-5p, hsa-miR-496, hsa-miR-497-5p, hsa-miR-499a-3p, hsa-miR-499b-3p, hsa-miR-499b-5p, hsa-miR-5002-3p, hsa-miR-5003-3p, hsa-miR-5004-3p, hsa-miR-5006-3p, hsa-miR-5007-5p, hsa-miR-500a-3p, hsa-miR-500b-3p, hsa-miR-5010-3p, hsa-miR-5011-5p, hsa-miR-503-5p, hsa-miR-504-3p, hsa-miR-506-3p, hsa-miR-506-5p, hsa-miR-507, hsa-miR-508-3p, hsa-miR-508-5p, hsa-miR-5088-3p, hsa-miR-5089-3p, hsa-miR-5089-5p,
hsa-miR-509-3-5p, hsa-miR-509-5p, hsa-miR-5093, hsa-miR-510-3p, hsa-miR-510-5p, hsa-miR-512-3p, hsa-miR-512-5p, hsa-miR-513a-3p, hsa-miR-513a-5p, hsa-miR-513c-3p, hsa-miR-514a-3p, hsa-miR-514b-3p, hsa-miR-5186, hsa-miR-5189-5p, hsa-miR-518a-5p, hsa-miR-518d-5p, hsa-miR-518e-5p, hsa-miR-518f-5p, hsa-miR-5190, hsa-miR-5192, hsa-miR-5193, hsa-miR-5196-3p, hsa-miR-5197-5p, hsa-miR-519a-5p, hsa-miR-519b-5p,
hsa-miR-519c-5p, hsa-miR-519d-3p, hsa-miR-520a-3p, hsa-miR-520b-3p, hsa-miR-520c-3p, hsa-miR-520c-5p, hsa-miR-520d-3p, hsa-miR-520d-5p, hsa-miR-520e-3p, hsa-miR-520g-3p, hsa-miR-520g-5p, hsa-miR-520h, hsa-miR-522-5p, hsa-miR-523-5p, hsa-miR-524-5p, hsa-miR-526a-5p, hsa-miR-526b-3p, hsa-miR-526b-5p, hsa-miR-527, hsa-miR-532-3p, hsa-miR-541-3p, hsa-miR-542-3p, hsa-miR-543, hsa-miR-544b, hsa-miR-545-5p,
hsa-miR-548a-3p, hsa-miR-548a-5p, hsa-miR-548ab, hsa-miR-548ad-5p, hsa-miR-548ae-3p, hsa-miR-548ae-5p, hsa-miR-548ag, hsa-miR-548ah-3p, hsa-miR-548ai, hsa-miR-548aj-3p, hsa-miR-548ak, hsa-miR-548al, hsa-miR-548am-3p, hsa-miR-548am-5p, hsa-miR-548ap-5p, hsa-miR-548aq-3p, hsa-miR-548aq-5p, hsa-miR-548ar-3p, hsa-miR-548ar-5p, hsa-miR-548as-5p, hsa-miR-548at-5p, hsa-miR-548au-5p, hsa-miR-548av-3p, hsa-miR-548av-5p, hsa-miR-548aw,
hsa-miR-548ay-5p, hsa-miR-548az-3p, hsa-miR-548b-5p, hsa-miR-548ba, hsa-miR-548bb-5p, hsa-miR-548c-3p, hsa-miR-548c-5p, hsa-miR-548d-5p, hsa-miR-548e-3p, hsa-miR-548e-5p, hsa-miR-548f-3p, hsa-miR-548h-5p, hsa-miR-548i, hsa-miR-548j-3p, hsa-miR-548j-5p, hsa-miR-548k, hsa-miR-548l, hsa-miR-548n, hsa-miR-548o-3p, hsa-miR-548o-5p, hsa-miR-548p, hsa-miR-548s, hsa-miR-548w, hsa-miR-548x-3p, hsa-miR-548y,
hsa-miR-549a-3p, hsa-miR-550b-2-5p, hsa-miR-555, hsa-miR-556-3p, hsa-miR-557, hsa-miR-5571-3p, hsa-miR-558, hsa-miR-5580-3p, hsa-miR-5581-5p, hsa-miR-5582-3p, hsa-miR-5586-3p, hsa-miR-5588-3p, hsa-miR-5589-3p, hsa-miR-5589-5p, hsa-miR-559, hsa-miR-5590-3p, hsa-miR-561-3p, hsa-miR-5681a, hsa-miR-5688, hsa-miR-5689, hsa-miR-5690, hsa-miR-5691, hsa-miR-5692a, hsa-miR-5693, hsa-miR-5695,
hsa-miR-5696, hsa-miR-5698, hsa-miR-5699-3p, hsa-miR-570-3p, hsa-miR-570-5p, hsa-miR-5702, hsa-miR-5704, hsa-miR-5705, hsa-miR-571, hsa-miR-574-5p, hsa-miR-575, hsa-miR-576-3p, hsa-miR-576-5p, hsa-miR-577, hsa-miR-580-3p, hsa-miR-582-3p, hsa-miR-583, hsa-miR-587, hsa-miR-589-3p, hsa-miR-589-5p, hsa-miR-590-3p, hsa-miR-593-3p, hsa-miR-605-3p, hsa-miR-606, hsa-miR-607,
hsa-miR-6072, hsa-miR-6074, hsa-miR-6075, hsa-miR-6086, hsa-miR-6089, hsa-miR-612, hsa-miR-6126, hsa-miR-613, hsa-miR-6134, hsa-miR-615-3p, hsa-miR-6165, hsa-miR-617, hsa-miR-619-5p, hsa-miR-620, hsa-miR-622, hsa-miR-623, hsa-miR-625-3p, hsa-miR-625-5p, hsa-miR-629-3p, hsa-miR-633, hsa-miR-634, hsa-miR-640, hsa-miR-642a-3p, hsa-miR-642a-5p, hsa-miR-642b-3p,
hsa-miR-644a, hsa-miR-645, hsa-miR-649, hsa-miR-6499-3p, hsa-miR-650, hsa-miR-6500-3p, hsa-miR-6501-3p, hsa-miR-6501-5p, hsa-miR-6504-3p, hsa-miR-6504-5p, hsa-miR-6506-5p, hsa-miR-6508-3p, hsa-miR-6508-5p, hsa-miR-651-3p, hsa-miR-651-5p, hsa-miR-6510-3p, hsa-miR-6511a-3p, hsa-miR-6511a-5p, hsa-miR-6511b-3p, hsa-miR-6512-3p, hsa-miR-6513-5p, hsa-miR-6514-3p, hsa-miR-6515-3p, hsa-miR-6516-5p, hsa-miR-652-3p,
hsa-miR-652-5p, hsa-miR-653-3p, hsa-miR-653-5p, hsa-miR-654-5p, hsa-miR-655-3p, hsa-miR-655-5p, hsa-miR-657, hsa-miR-658, hsa-miR-660-3p, hsa-miR-661, hsa-miR-663a, hsa-miR-663b, hsa-miR-664a-5p, hsa-miR-665, hsa-miR-670-3p, hsa-miR-6716-5p, hsa-miR-6720-5p, hsa-miR-6721-5p, hsa-miR-6722-5p, hsa-miR-6727-3p, hsa-miR-6729-3p, hsa-miR-6729-5p, hsa-miR-6731-5p, hsa-miR-6732-3p, hsa-miR-6733-3p,
hsa-miR-6734-3p, hsa-miR-6735-3p, hsa-miR-6736-3p, hsa-miR-6736-5p, hsa-miR-6741-3p, hsa-miR-6742-3p, hsa-miR-6743-5p, hsa-miR-6744-3p, hsa-miR-6744-5p, hsa-miR-6745, hsa-miR-6746-5p, hsa-miR-6747-3p, hsa-miR-6748-3p, hsa-miR-6749-3p, hsa-miR-6754-3p, hsa-miR-6754-5p, hsa-miR-6758-5p, hsa-miR-6759-3p, hsa-miR-676-5p, hsa-miR-6760-5p, hsa-miR-6761-5p, hsa-miR-6764-5p, hsa-miR-6765-3p, hsa-miR-6769a-5p, hsa-miR-6769b-5p,
hsa-miR-6771-3p, hsa-miR-6771-5p, hsa-miR-6773-3p, hsa-miR-6776-5p, hsa-miR-6777-5p, hsa-miR-6778-3p, hsa-miR-6778-5p, hsa-miR-6779-3p, hsa-miR-6779-5p, hsa-miR-6780a-3p, hsa-miR-6780a-5p, hsa-miR-6780b-3p, hsa-miR-6780b-5p, hsa-miR-6783-3p, hsa-miR-6784-3p, hsa-miR-6785-5p, hsa-miR-6787-3p, hsa-miR-6787-5p, hsa-miR-6788-5p, hsa-miR-6790-3p, hsa-miR-6791-3p, hsa-miR-6792-3p, hsa-miR-6793-3p, hsa-miR-6794-5p, hsa-miR-6799-5p,
hsa-miR-6802-3p, hsa-miR-6804-3p, hsa-miR-6805-3p, hsa-miR-6806-5p, hsa-miR-6807-5p, hsa-miR-6808-3p, hsa-miR-6808-5p, hsa-miR-6809-5p, hsa-miR-6811-3p, hsa-miR-6813-3p, hsa-miR-6816-5p, hsa-miR-6817-3p, hsa-miR-6817-5p, hsa-miR-6818-3p, hsa-miR-6818-5p, hsa-miR-6819-3p, hsa-miR-6821-3p, hsa-miR-6823-3p, hsa-miR-6823-5p, hsa-miR-6825-5p, hsa-miR-6827-3p, hsa-miR-6829-3p, hsa-miR-6829-5p, hsa-miR-6831-5p, hsa-miR-6832-3p,
hsa-miR-6832-5p, hsa-miR-6837-5p, hsa-miR-6838-5p, hsa-miR-6840-3p, hsa-miR-6841-5p, hsa-miR-6843-3p, hsa-miR-6845-3p, hsa-miR-6847-3p, hsa-miR-6848-3p, hsa-miR-6849-3p, hsa-miR-6851-5p, hsa-miR-6852-5p, hsa-miR-6855-5p, hsa-miR-6856-5p, hsa-miR-6858-3p, hsa-miR-6859-3p, hsa-miR-6859-5p, hsa-miR-6860, hsa-miR-6861-5p, hsa-miR-6862-3p, hsa-miR-6864-3p, hsa-miR-6866-3p, hsa-miR-6866-5p, hsa-miR-6867-3p, hsa-miR-6867-5p,
hsa-miR-6868-3p, hsa-miR-6869-5p, hsa-miR-6870-3p, hsa-miR-6871-5p, hsa-miR-6873-3p, hsa-miR-6877-3p, hsa-miR-6878-3p, hsa-miR-6878-5p, hsa-miR-6880-5p, hsa-miR-6881-3p, hsa-miR-6882-5p, hsa-miR-6883-5p, hsa-miR-6884-5p, hsa-miR-6885-3p, hsa-miR-6885-5p, hsa-miR-6886-3p, hsa-miR-6888-3p, hsa-miR-6889-5p, hsa-miR-6890-3p, hsa-miR-6890-5p, hsa-miR-6891-3p, hsa-miR-6892-3p, hsa-miR-6892-5p, hsa-miR-6893-5p, hsa-miR-6894-5p,
hsa-miR-6895-3p, hsa-miR-7-5p, hsa-miR-7106-5p, hsa-miR-7107-5p, hsa-miR-7108-5p, hsa-miR-711, hsa-miR-7110-3p, hsa-miR-7111-3p, hsa-miR-7113-3p, hsa-miR-7113-5p, hsa-miR-7114-3p, hsa-miR-7151-3p, hsa-miR-7152-5p, hsa-miR-7153-5p, hsa-miR-7155-3p, hsa-miR-7156-3p, hsa-miR-7158-3p, hsa-miR-7160-5p, hsa-miR-744-3p, hsa-miR-744-5p, hsa-miR-759, hsa-miR-761, hsa-miR-764, hsa-miR-765, hsa-miR-766-3p,
hsa-miR-767-5p, hsa-miR-769-5p, hsa-miR-7703, hsa-miR-7847-3p, hsa-miR-7851-3p, hsa-miR-7854-3p, hsa-miR-7973, hsa-miR-7977, hsa-miR-8052, hsa-miR-8054, hsa-miR-8055, hsa-miR-8061, hsa-miR-8063, hsa-miR-8067, hsa-miR-8070, hsa-miR-8071, hsa-miR-8073, hsa-miR-8077, hsa-miR-8081, hsa-miR-8082, hsa-miR-8085, hsa-miR-874-3p, hsa-miR-875-3p, hsa-miR-875-5p, hsa-miR-877-3p,
hsa-miR-877-5p, hsa-miR-887-5p, hsa-miR-888-5p, hsa-miR-891a-3p, hsa-miR-892c-3p, hsa-miR-892c-5p, hsa-miR-92a-1-5p, hsa-miR-92a-2-5p, hsa-miR-92a-3p, hsa-miR-92b-3p, hsa-miR-92b-5p, hsa-miR-93-3p, hsa-miR-93-5p, hsa-miR-935, hsa-miR-937-5p, hsa-miR-938, hsa-miR-939-3p, hsa-miR-940, hsa-miR-941, hsa-miR-944, hsa-miR-95-5p, hsa-miR-98-3p, hsa-miR-98-5p, hsa-miR-99a-5p

microRNA set: mitochondrial translation (GO:0032543)
